Organism: Homo sapiens
Source: Harmonizome dataset HMDB Metabolites of Enzymes
Set type: metabolite
Association: protein-metabolite associations by manual literature curation
Measurement: association by literature curation

Genes (34):
APOA1, APOA4, APOA5, APOB, APOC3, APOE, CD36, CEL, CES1, CETP, CPT1A, CPT1B, CPT2, DGAT1, DGAT2, LIPA, LIPC, LIPE, LIPF, LIPG, LPL, MGLL, MOGAT1, MOGAT2, MOGAT3,
MTTP, P4HB, PLB1, PNLIP, PNLIPRP1, PNLIPRP2, PNPLA3, PNPLA4, SLC27A1

Set: TG(22:2(13Z,16Z)/24:1(15Z)/22:5(7Z,10Z,13Z,16Z,19Z))
Link: http://www.hmdb.ca/metabolites/HMDB54488
